# AAK1 (AP2 associated kinase 1)

Organism: Homo sapiens
Source: KEA3, PhosphoNetworks.rawKSI library
Content: substrates found on protein microarrays (PhosphoNetworks)

Substrates (30):
AGFG1 ASAP3 CNOT10 CSDE1 CSRP3 EIF2AK2 FGR HINT2 HLCS HNRNPD HOXC8 KLHL13 MDM4 NEUROD1 NFATC4 OTUD7B PAGE4 PDLIM5 PLG PTPMT1 SOX10 SOX2 SRSF4 TDRD3 TSC22D3
TSG101 UBXN1 WDR45B ZCCHC14 ZSCAN20
